# aspartylglucosaminuria

Organism: Homo sapiens
Source: Alliance of Genome Resources disease annotations
Evidence codes: IAGP association of genotype and phenotype; IEA electronic annotation

A lysosomal storage disease that is characterized by delayed speech at 2-3 years of age, has material basis in mutations in the AGA gene that result in the absence or shortage of the aspartylglucosaminidase enzyme in lysosomes, preventing the normal breakdown of glycoproteins.

Associated genes (1):
- AGA (aspartylglucosaminidase): implicated, IAGP | implicated via orthology, IEA based on Aga (Mmu)

Identifier: DOID:0050461
Synonyms: AGA deficiencies; AGA deficiency; AGU; aspartylglucosamidase (AGA) deficiency; aspartylglucosamidase deficiencies; aspartylglucosamidase deficiency
Parent terms: is a lysosomal storage disease
